Organism: Mus musculus
Source: Enrichr library MGI Mammalian Phenotype 2017
Set type: genes associated with a phenotype

Genes (95):
- Acan (aggrecan)
- Adamts6 (ADAM metallopeptidase with thrombospondin type 1 motif 6)
- Adipoq (adiponectin, C1Q and collagen domain containing)
- Adm (adrenomedullin)
- Aifm1 (apoptosis-inducing factor, mitochondrion-associated 1)
- Alpk3 (alpha-kinase 3)
- Amn (amnionless)
- Ank1 (ankyrin 1, erythroid)
- Apoe (apolipoprotein E)
- Atp2a2 (ATPase, Ca++ transporting, cardiac muscle, slow twitch 2)
- Bicral (BRD4 interacting chromatin remodeling complex associated protein like)
- Cacna1c (calcium channel, voltage-dependent, L type, alpha 1C subunit)
- Casq2 (calsequestrin 2)
- Cav3 (caveolin 3)
- Cdk5rap1 (CDK5 regulatory subunit associated protein 1)
- Cnot3 (CCR4-NOT transcription complex, subunit 3)
- Corin (corin, serine peptidase)
- Csrp3 (cysteine and glycine-rich protein 3)
- Cybb (cytochrome b-245, beta polypeptide)
- Des (desmin)
- Egfr (epidermal growth factor receptor)
- Eln (elastin)
- Esr2 (estrogen receptor 2 (beta))
- Fabp3 (fatty acid binding protein 3, muscle and heart)
- Fbn1 (fibrillin 1)
- Fhl2 (four and a half LIM domains 2)
- Fkbp1b (FK506 binding protein 1b)
- Fubp1 (far upstream element (FUSE) binding protein 1)
- Fxyd1 (FXYD domain-containing ion transport regulator 1)
- Gja1 (gap junction protein, alpha 1)
- Grk5 (G protein-coupled receptor kinase 5)
- Gucy2c (guanylate cyclase 2c)
- Hbb (hemoglobin beta chain complex)
- Hbegf (heparin-binding EGF-like growth factor)
- Hdac5 (histone deacetylase 5)
- Hdac9 (histone deacetylase 9)
- Hmga1 (high mobility group AT-hook 1)
- Hopx (HOP homeobox)
- Hprt1 (hypoxanthine phosphoribosyltransferase 1)
- Hspb8 (heat shock protein family B (small) member 8)
- Inpp5f (inositol polyphosphate-5-phosphatase F)
- Itgb3 (integrin beta 3)
- Kcnq1 (potassium voltage-gated channel, subfamily Q, member 1)
- Klf3 (Kruppel-like transcription factor 3 (basic))
- Klf5 (Kruppel-like transcription factor 5)
- Lama4 (laminin, alpha 4)
- Mapk1 (mitogen-activated protein kinase 1)
- Mapk3 (mitogen-activated protein kinase 3)
- Mb (myoglobin)
- Morf4l1 (mortality factor 4 like 1)
- Mrps34 (mitochondrial ribosomal protein S34)
- Mtus1 (mitochondrial tumor suppressor 1)
- Mybpc3 (myosin binding protein C, cardiac)
- Myh10 (myosin, heavy polypeptide 10, non-muscle)
- Myh6 (myosin, heavy polypeptide 6, cardiac muscle, alpha)
- Myoz2 (myozenin 2)
- Ncf1 (neutrophil cytosolic factor 1)
- Nek6 (NIMA (never in mitosis gene a)-related expressed kinase 6)
- Nfatc1 (nuclear factor of activated T cells, cytoplasmic, calcineurin dependent 1)
- Nfatc4 (nuclear factor of activated T cells, cytoplasmic, calcineurin dependent 4)
- Nos3 (nitric oxide synthase 3, endothelial cell)
- Nox4 (NADPH oxidase 4)
- Npr1 (natriuretic peptide receptor 1)
- Ntf3 (neurotrophin 3)
- Pfkm (phosphofructokinase, muscle)
- Pla2g4a (phospholipase A2, group IVA (cytosolic, calcium-dependent))
- Ptger1 (prostaglandin E receptor 1 (subtype EP1))
- Ptpn11 (protein tyrosine phosphatase, non-receptor type 11)
- Raf1 (Raf1 proto-oncogene, serine/threonine kinase)
- Rassf1 (Ras association (RalGDS/AF-6) domain family member 1)
- Ryr2 (ryanodine receptor 2, cardiac)
- Cd36 (CD36 molecule)
- Scnn1b (sodium channel, nonvoltage-gated 1 beta)
- Sirt7 (sirtuin 7)
- Slc22a5 (solute carrier family 22 (organic cation transporter), member 5)
- Slc25a4 (solute carrier family 25 (mitochondrial carrier, adenine nucleotide translocator), member 4)
- Slc2a4 (solute carrier family 2 (facilitated glucose transporter), member 4)
- Slc4a1 (solute carrier family 4 (anion exchanger), member 1)
- Smarcad1 (SNF2 related chromatin remodeling ATPase with DExD box 1)
- Smtn (smoothelin)
- Sod2 (superoxide dismutase 2, mitochondrial)
- Spta1 (spectrin alpha, erythrocytic 1)
- Sptb (spectrin beta, erythrocytic)
- Tcap (titin-cap)
- Thbs4 (thrombospondin 4)
- Timp3 (tissue inhibitor of metalloproteinase 3)
- Trappc10 (trafficking protein particle complex 10)
- Trim54 (tripartite motif-containing 54)
- Trim55 (tripartite motif-containing 55)
- Trim63 (tripartite motif-containing 63)
- Trp53 (transformation related protein 53)
- Ttn (titin)
- Vdr (vitamin D (1,25-dihydroxyvitamin D3) receptor)
- Xirp1 (xin actin-binding repeat containing 1)
- Xirp2 (xin actin-binding repeat containing 2)

Gene set: MP:0001625 cardiac hypertrophy
